positive regulation of synaptic vesicle clustering
Macaca mulatta, Gene Ontology annotations

Any process that activates or increases the frequency, rate or extent of synaptic vesicle clustering.

Identifier: GO:2000809
Parent terms: is a positive regulation of transport; is a regulation of synaptic vesicle clustering
Regulates: positively regulates synaptic vesicle clustering
Aspect: biological process
Evidence codes: IEA electronic annotation

Genes annotated directly (3):
- CDH2 (cadherin 2): involved in, IEA
- NLGN1 (neuroligin 1): involved in, IEA
- NLGN2 (neuroligin 2): involved in, IEA
